ZNF615 (zinc finger protein 615)
Homo sapiens, ChEA3 tissue library, osteoblast

Content: genes co-expressed with the factor in samples of this tissue

Co-expressed genes (300):
TRAPPC11, ZNF354C, DOP1A, BRD10, ZNF181, ZKSCAN8, RALGAPA1, SNRK, PPM1A, SERAC1, PLEKHM3, MIA3, SOS2, ZNF624, ZNF510, BMPR1A, SCAF11, ZNF623, UBR2, RNF103, MKLN1, LATS1, MAN1A2, KIAA0232, RALGAPB,
ZNF329, FRS2, ARHGEF12, GAB1, PRKAR1A, UBN2, CMTR2, NF1, SLC30A4, CAPN7, MON2, ZNF81, HCFC2, HYCC2, KIDINS220, TBCEL, ATP11B, JMY, ZNF441, ZNF17, FBXO3, ZNF12, TTBK2, TOR1AIP1, TMEM106B,
PHKB, DCAF17, TRIM4, VPS13B, ZNF570, ZBTB11, SEL1L, LCA5, SOS1, ZYG11B, GSK3B, SESTD1, ELK4, FAM8A1, RNF139, ZFYVE9, BRAF, TRAM1, TRAPPC8, ZNF75D, TNKS2, ZNF436, LPGAT1, TRIM13, SETX,
MED13, PSEN1, ZNF112, ZFYVE16, ZXDB, OR2C3, HECTD1, CLCC1, NAPEPLD, ZC3H11A, DSTYK, AHR, PEAK1, LRRC37A16P, FAT4, INPP4A, ARHGAP5, ZNF134, ULK2, ZNF491, DPP8, CYP1B1, PIKFYVE, MPDZ, TMEM168,
ZKSCAN1, GOLM2, NCKAP1, CAMSAP2, ZRANB1, ZNF566, SGMS1, NHLRC2, PLEKHA8, ZNF879, USP34, BMPR2, RNF19A, SPAST, SGMS2, RAB30, ARB2A, NCOA2, SMAD4, AFTPH, TM9SF2, MORC3, BCLAF3, TMCC1, PTPRG,
TMED10, ZNF148, SLC38A2, EXOC6B, FBXL17, EPS15, ZNF800, XRN1, ZNF621, UBE4A, ANKRD50, GABPA, ASB7, USP38, ZMAT3, ZNF529, ZBTB1, KMT2C, ESYT2, DMXL1, WDR11, CASD1, NUFIP2, C6orf89, KLHL9,
CPNE3, SNX13, COG3, MTDH, FAM13B, KRIT1, ARID4B, ZBTB10, GALNT1, ZNF671, GPBP1L1, SLC9A6, ZBTB37, ZNF398, RAB3GAP1, TMEM184C, ETAA1, PTAR1, ZNF304, DNAJB14, ZNF322, LONP2, SENP6, MMAA, ZNF234,
ANKIB1, CDC42BPA, SLC23A2, ZFP28, CGGBP1, TJP1, ZFP3, ASH1L, TAOK1, ZMYND11, ZNF780B, TP53INP1, LNPEP, ZNF573, SPPL2A, SIKE1, ZNF33A, BPTF, RP11-113D6.10, NAALADL2, ANKRD13C, ZMYM5, DCUN1D1, NEO1, PIGK,
PDZD8, FEM1B, HEATR5A, ARHGAP21, RCOR3, DDI2, FBN1, ACAP2, CARF, ZBTB33, NOTCH2, ZNF224, UBXN7, SHPRH, CPLANE1, VPS36, AHCYL2, ZNF45, ATG2B, ZNF548, ATAD2B, LMBR1, FGF14, CYP2U1, TBC1D5,
ADD3, TEAD1, RB1CC1, ZNF776, PGAP1, PEX1, MED23, ATF2, ZBTB14, CLIP4, FKBP9, ATRN, XPR1, PCNX1, IDE, TNKS, TDRD3, FSTL1, DPY19L4, ZNF708, WDFY3, BICRAL, INO80D, FBXL3, EFR3A,
EXOC8, WDR35, BBS12, ZNF197, ARHGAP32, ZNF287, ZNF25, ZNF225, NAA30, DDX6, GNAQ, KIF27, ZFP37, CATSPERE, ASB8, ZNF655, SP1, STX6, GTF2I, DCAF10, VPS13D, VPS50, PDE5A, SLC35A5, IARS1,
MAP3K2, PHC3, AKAP11, RBAK, ITSN2, NIPBL, RNF13, RNF180, STAM2, RP11-266K4.1, MIER1, SPTLC1, SPG11, USP25, SESN3, VWA8, FBXW2, CSPP1, HMCN1, SAMD8, FER, RAPGEF2, KMT5B, ZNF248, RBM12B
